GPR3 (Homo sapiens): relations recorded in MSigDB transcription factor motif sets

GPR3 has its expression controlled by AR; ATF2; ATF3; BACH1; BACH2; CEBPB; CREB1; E4F1; ESR1; FOXD3; GCM1; GTF3A; ITGAL; JUN; MAZ; PITX2; POU3F2; POU6F1; SMAD1; SP1; XBP1.